Organism: Homo sapiens
Source: CellMarker 2.0
Tissue: Intestine
Condition: normal

Marker genes (2):
- CD1C (CD1c molecule): experiment (PMID 30670762)
- SLC38A1 (solute carrier family 38 member 1): experiment (PMID 30670762)

Cell type: Conventional dendritic cell(cDC), Intestine
Cell Ontology: CL:0000990
Papers: Two distinct colonic CD14 + subsets characterized by single-cell RNA profiling in Crohn's disease. Mucosal immunology 2019 (PMID 30670762)
